Relations of Homo sapiens TCEA2 in curated interaction databases, through Pathway Commons

TCEA2 interacts with ADAMTSL4 (IntAct/BioGRID) [PMID 25416956]; AGR2 (IntAct/BioGRID) [PMID 32296183]; AGTRAP (IntAct/BioGRID) [PMID 32296183]; AKT1S1 (IntAct/BioGRID/HPRD) [PMID 16169070]; ALAS1 (IntAct/BioGRID) [PMID 25416956]; AMOTL2 (IntAct/BioGRID) [PMID 32296183]; ANLN (IntAct/BioGRID) [PMID 26496610]; APP (BioGRID) [PMID 21832049]; ARMC10 (IntAct/BioGRID) [PMID 32296183]; AXIN2 (IntAct/BioGRID) [PMID 32296183]; BACH2 (IntAct/BioGRID) [PMID 32296183]; BICD2 (IntAct/BioGRID) [PMID 32296183]; BOLL (IntAct/BioGRID) [PMID 32296183]; BRCA1 (BioGRID) [PMID 25184681]; BTBD6 (IntAct/BioGRID) [PMID 32296183]; CAMKV (IntAct/BioGRID/HPRD) [PMID 16169070]; CAND1 (BioGRID) [PMID 17643375]; CBY2 (IntAct/BioGRID) [PMID 32296183]; CCDC136 (IntAct/BioGRID) [PMID 25416956, 32296183]; CCDC157 (IntAct/BioGRID) [PMID 32296183]; CCSER2 (IntAct/BioGRID/HPRD) [PMID 16169070]; CDK11B (HPRD) [PMID 11709559]; CENPT (IntAct/BioGRID/HPRD) [PMID 16169070]; CEP44 (IntAct/BioGRID) [PMID 25416956]; CEP76 (IntAct/BioGRID) [PMID 32296183].
TCEA2 interacts with CMTM4 (IntAct/BioGRID) [PMID 32296183]; CMTM6 (IntAct/BioGRID) [PMID 32296183]; CNTROB (IntAct/BioGRID) [PMID 32296183]; COX20 (IntAct/BioGRID) [PMID 32296183]; CPSF6 (BioGRID) [PMID 22939629]; CYSRT1 (IntAct/BioGRID) [PMID 32296183]; DAB1 (IntAct/BioGRID) [PMID 25416956]; DCAF10 (IntAct/HPRD) [PMID 16169070]; DES (IntAct/BioGRID) [PMID 32296183]; DHRS2 (IntAct/BioGRID) [PMID 21988832]; DHX16 (BioGRID) [PMID 22939629]; DNAJB9 (IntAct/BioGRID/HPRD) [PMID 16169070]; DVL3 (IntAct/BioGRID) [PMID 32296183]; EAF1 (IntAct/BioGRID) [PMID 32296183]; EAF2 (IntAct/BioGRID/HPRD) [PMID 12761297, 32296183]; EIF4A3 (BioGRID) [PMID 17643375]; ERBB3 (IntAct/BioGRID) [PMID 31980649]; EXOSC8 (IntAct/BioGRID) [PMID 25416956]; FADD (IntAct/BioGRID) [PMID 32296183]; FAM9B (IntAct/BioGRID) [PMID 25416956]; FBF1 (BioGRID) [PMID 16169070]; FCHO1 (IntAct/BioGRID) [PMID 32296183]; FXR1 (IntAct/BioGRID) [PMID 32296183]; GAS8 (IntAct/BioGRID) [PMID 32296183]; GIGYF1 (IntAct/BioGRID) [PMID 32296183].
TCEA2 interacts with GOLGA2 (IntAct/BioGRID) [PMID 25416956, 32296183]; GPKOW (IntAct/BioGRID) [PMID 25416956, 31515488, 32296183]; GPRASP3 (IntAct/BioGRID) [PMID 32296183]; GRIPAP1 (IntAct/BioGRID/HPRD) [PMID 15507123, 32296183]; GTF2B (HPRD) [PMID 8566795]; HES7 (IntAct/BioGRID) [PMID 32296183]; HIGD1C (IntAct/BioGRID) [PMID 32296183]; HIP1 (IntAct/BioGRID) [PMID 32296183]; HMBOX1 (IntAct/BioGRID) [PMID 32296183]; HNRNPH1 (BioGRID) [PMID 26760575]; HNRNPK (BioGRID) [PMID 17643375]; HOMEZ (BioGRID) [PMID 32296183]; HSF2BP (IntAct/BioGRID) [PMID 32296183]; IKZF1 (IntAct/BioGRID) [PMID 32296183]; IKZF4 (IntAct/BioGRID) [PMID 32296183]; KCNF1 (IntAct/BioGRID) [PMID 32296183]; KCTD10 (IntAct/BioGRID) [PMID 32296183]; KCTD7 (IntAct/BioGRID) [PMID 32296183]; KIAA1958 (IntAct/BioGRID) [PMID 25416956, 32296183]; KLC4 (BioGRID) [PMID 17643375]; KRT40 (IntAct/BioGRID) [PMID 25416956]; KRTAP10-7 (IntAct/BioGRID) [PMID 25416956]; KRTAP10-8 (IntAct/BioGRID) [PMID 32296183]; KRTAP12-2 (IntAct/BioGRID) [PMID 32296183]; KRTAP12-3 (IntAct/BioGRID) [PMID 32296183].
TCEA2 interacts with KRTAP5-9 (IntAct/BioGRID) [PMID 25416956]; KXD1 (IntAct/BioGRID) [PMID 21516116, 32296183]; LIMS1 (IntAct/BioGRID) [PMID 32296183]; LMNA (BioGRID) [PMID 24623722]; LRRK2 (IntAct/BioGRID) [PMID 29513927]; LSM4 (BioGRID) [PMID 22939629]; LZTS1 (IntAct/BioGRID) [PMID 32296183]; LZTS2 (IntAct/BioGRID) [PMID 25416956]; MAGEA11 (IntAct/BioGRID/HPRD) [PMID 16189514, 32296183]; MAGED2 (BioGRID) [PMID 17643375]; MARK3 (IntAct/BioGRID/HPRD) [PMID 16169070]; MCC (IntAct/BioGRID) [PMID 32296183]; MCM2 (BioGRID) [PMID 12392551]; MDK (IntAct/BioGRID) [PMID 32296183]; MEOX2 (IntAct/BioGRID) [PMID 25416956, 32296183]; MID2 (IntAct/BioGRID) [PMID 25416956]; MKRN3 (IntAct/BioGRID) [PMID 25416956]; MSANTD4 (IntAct/BioGRID) [PMID 32296183]; MTUS2 (IntAct/BioGRID) [PMID 30886144, 32296183]; MYH9 (IntAct/BioGRID) [PMID 26496610]; NAB2 (IntAct/BioGRID) [PMID 32296183]; NECAB1 (IntAct/BioGRID) [PMID 32296183]; NECAB2 (IntAct/BioGRID) [PMID 32296183]; NELFA (BioGRID) [PMID 17643375]; OSBPL3 (IntAct/BioGRID) [PMID 32296183].
TCEA2 interacts with PARP1 (BioGRID) [PMID 17643375]; PIBF1 (BioGRID) [PMID 32296183]; PICK1 (IntAct/BioGRID) [PMID 32296183]; PIH1D2 (IntAct/BioGRID) [PMID 32296183]; PNMA1 (IntAct/BioGRID) [PMID 32296183]; PNMA5 (IntAct/BioGRID) [PMID 32296183]; PNN (BioGRID) [PMID 17643375]; POLR2J (BioGRID) [PMID 17643375]; POU6F2 (IntAct/BioGRID) [PMID 32296183]; PRKN (BioGRID) [PMID 35256949]; PRPH (IntAct/BioGRID) [PMID 32296183]; RBPMS (IntAct/BioGRID) [PMID 32296183]; RETREG3 (IntAct/BioGRID) [PMID 32296183]; RPA1 (IntAct/BioGRID/HPRD) [PMID 16169070]; SCYL1 (IntAct/BioGRID) [PMID 32296183]; SH3GL2 (IntAct/BioGRID/HPRD) [PMID 16169070]; SNW1 (BioGRID) [PMID 17643375]; SSC5D (IntAct/BioGRID) [PMID 32296183]; STAC3 (IntAct/BioGRID) [PMID 32296183]; STARD3 (HPRD) [PMID 16169070]; STX11 (IntAct/BioGRID) [PMID 32296183]; SYNE4 (IntAct/BioGRID) [PMID 32296183]; TARBP2 (IntAct/BioGRID) [PMID 32296183]; TAX1BP1 (IntAct/BioGRID) [PMID 25416956]; TAX1BP3 (IntAct/BioGRID/HPRD) [PMID 16169070].
TCEA2 interacts with TBC1D1 (IntAct/BioGRID) [PMID 32296183]; TCEA1 (BioGRID) [PMID 17643375, 33961781]; TCF4 (IntAct/BioGRID) [PMID 25416956]; TEPSIN (IntAct/BioGRID) [PMID 32296183]; TFCP2 (IntAct/BioGRID) [PMID 25416956]; THAP1 (IntAct/BioGRID) [PMID 25416956, 32296183]; TMEM71 (IntAct/BioGRID) [PMID 32296183]; TNIP1 (IntAct/BioGRID) [PMID 21516116, 25416956, 31515488, 32296183]; TNPO1 (BioGRID) [PMID 17643375]; TOX2 (IntAct/BioGRID) [PMID 32296183]; TRAF1 (IntAct/BioGRID) [PMID 32296183]; TRAF2 (IntAct/BioGRID/HPRD) [PMID 16189514, 25416956, 32296183]; TRIM23 (IntAct/BioGRID) [PMID 32296183]; TRIM27 (IntAct/BioGRID) [PMID 25416956, 32296183]; TRIM38 (IntAct/BioGRID) [PMID 32296183]; TRIM41 (IntAct/BioGRID) [PMID 32296183]; TRIM54 (IntAct/BioGRID) [PMID 25416956, 32296183]; TSGA10 (IntAct/BioGRID) [PMID 25416956]; UBE2O (BioGRID) [PMID 36273042]; USP54 (IntAct/BioGRID) [PMID 32296183]; VIM (IntAct/BioGRID) [PMID 32296183]; WDR47 (IntAct/BioGRID/HPRD) [PMID 16169070]; ZBTB22 (IntAct/BioGRID) [PMID 32296183]; ZBTB43 (IntAct/BioGRID) [PMID 32296183]; ZBTB8A (IntAct/BioGRID) [PMID 32296183].
TCEA2 interacts with ZBTB9 (IntAct/BioGRID) [PMID 32296183]; ZKSCAN8 (IntAct/BioGRID) [PMID 32296183]; ZNF526 (IntAct/BioGRID) [PMID 32296183]; ZRANB1 (IntAct/BioGRID) [PMID 32296183, 35944360].